decreased circulating progesterone level
Mus musculus (genes given as human orthologs), Harmonizome dataset MPO Gene-Phenotype Associations

reduced blood concentration of the antiestrogenic steroid released by the corpus luteum that stimulates the uterus to prepare for pregnancy (Mammalian Phenotype Ontology, MP_0005185)

Link: http://www.informatics.jax.org/searches/Phat.cgi?id=MP:0005185
Set type: phenotype
Association: gene-phenotype associations from phenotyping studies of knockout mice
Measurement: association by various assays depending on phenotype

Genes (27):
- IRS2 (insulin receptor substrate 2)
- RBMS1 (RNA binding motif single stranded interacting protein 1)
- NR2F2 (nuclear receptor subfamily 2 group F member 2)
- ADCYAP1 (adenylate cyclase activating polypeptide 1)
- INHBA (inhibin subunit beta A)
- CNR1 (cannabinoid receptor 1)
- ESR1 (estrogen receptor 1)
- FSHB (follicle stimulating hormone subunit beta)
- DDR2 (discoidin domain receptor tyrosine kinase 2)
- CDK4 (cyclin dependent kinase 4)
- KPNA1 (karyopherin subunit alpha 1)
- PRLR (prolactin receptor)
- LHB (luteinizing hormone subunit beta)
- FZD4 (frizzled class receptor 4)
- TSHR (thyroid stimulating hormone receptor)
- CLOCK (clock circadian regulator)
- NR5A2 (nuclear receptor subfamily 5 group A member 2)
- MARK2 (microtubule affinity regulating kinase 2)
- POR (cytochrome p450 oxidoreductase)
- ABCA1 (ATP binding cassette subfamily A member 1)
- FSHR (follicle stimulating hormone receptor)
- CSF2 (colony stimulating factor 2)
- BMAL1 (basic helix-loop-helix ARNT like 1)
- GNRHR (gonadotropin releasing hormone receptor)
- LHCGR (luteinizing hormone/choriogonadotropin receptor)
- AFP (alpha fetoprotein)
- TIMP1 (TIMP metallopeptidase inhibitor 1)
